Organism: Mus musculus
Source: Mouse Genome Informatics, Mammalian Phenotype annotations of single-gene genotypes

Genes whose perturbation gives this phenotype (17):
- Hgs (HGF-regulated tyrosine kinase substrate): Hgs<tn>/Hgs<tn> PMID:6024256
- Afg3l2 (AFG3-like AAA ATPase 2): Afg3l2<par>/Afg3l2<par> PMID:18337413; Afg3l2<Emv66>/Afg3l2<Emv66> PMID:18337413
- nmf67: nmf67/nmf67
- Slc33a1 (solute carrier family 33 (acetyl-CoA transporter), member 1): Slc33a1<tm1.1Lpu>/Slc33a1<+> PMID:24828632
- C9orf72 (C9orf72, member of C9orf72-SMCR8 complex): C9orf72<em5Lutzy>/C9orf72<em5Lutzy>
- Kcnj10 (potassium inwardly-rectifying channel, subfamily J, member 10): Kcnj10<tm1Lst>/Kcnj10<tm1Lst> PMID:11466414
- Zfp24 (zinc finger protein 24): Zfp24<hmcns>/Zfp24<hmcns> PMID:20080941
- Galc (galactosylceramidase): Galc<twi>/Galc<twi>
- cri (cribriform degeneration): cri/cri PMID:5031475
- Pitpna (phosphatidylinositol transfer protein, alpha): Pitpna<tm1Vab>/Pitpna<tm1Vab> PMID:12788952; Pitpna<Gt(OST1152)Lex>/Pitpna<Gt(OST1152)Lex> PMID:12788952
- Cacna2d2 (calcium channel, voltage-dependent, alpha 2/delta subunit 2): Cacna2d2<du>/Cacna2d2<du> PMID:9349522
- Usp14 (ubiquitin specific peptidase 14): Usp14<ax-J>/Usp14<ax-J> PMID:5855800
- Kcnn2 (potassium intermediate/small conductance calcium-activated channel, subfamily N, member 2): Kcnn2<fri>/Kcnn2<fri>
- Klc1 (kinesin light chain 1): Klc1<tm1Gsn>/Klc1<tm1Gsn> PMID:19420244
- Atp8a2 (ATPase, aminophospholipid transporter-like, class I, type 8A, member 2): Atp8a2<agil>/Atp8a2<agil>; Atp8a2<agil-2J>/Atp8a2<agil-2J>; Atp8a2<agil-3J>/Atp8a2<agil-3J>
- Tenm4 (teneurin transmembrane protein 4): Tenm4<Tg(Col2a1-Hspg2)2Yoya>/Tenm4<Tg(Col2a1-Hspg2)2Yoya> PMID:22915103
- Atrn (attractin): Atrn<mg-6J>/Atrn<mg-6J> PMID:11444801

Further genes annotated to more specific terms (13):
Npr2, Epha4, Dcc, Ntn1, Robo1, Runx3, Nrp2, Chn1, Uchl1, Crppa, B4gat1, Robo2, Unc5c

Phenotype: abnormal spinal cord white matter morphology
any structural anomaly of the regions of the spinal cord that are largely or entirely composed of myelinated nerve cell axons and contain few or no neural cell bodies or dendrites
Identifier: MP:0008027
Synonyms: abnormal spinal cord alba morphology; abnormal spinal cord white substance morphology
Parent terms: is a abnormal spinal cord morphology
Child terms with annotated genes: abnormal spinal cord dorsal column morphology (12); abnormal spinal cord lateral column morphology (2)
